# regulation of cell motility

Organism: Escherichia coli K-12
Source: Gene Ontology annotations
Aspect: biological process
Evidence codes: IMP mutant phenotype

Any process that modulates the frequency, rate or extent of cell motility.

Genes annotated directly (2):
- qseC (sensor histidine kinase QseC): acts upstream of or within, IMP PMID:11929534
- mqsR (mRNA interferase toxin MqsR): involved in, IMP PMID:16352847

Further genes annotated to more specific terms (26):
cdgI, cheY, cheZ, dgcC, dgcF, dgcI, dgcJ, dgcM, dgcN, dgcP, dgcQ, dgcZ, dosC, fliN, fliZ, glgS, matA, pdeH, rcsA, rcsB, rflP, tsr, uspF, uspG, ybjN,
ycgR

Identifier: GO:2000145
Synonyms: regulation of cell locomotion; regulation of movement of a cell
Parent terms: is a regulation of locomotion; is a regulation of cellular process
Regulates: regulates cell motility
Child terms with annotated genes: regulation of bacterial-type flagellum-dependent cell motility (26); negative regulation of cell motility (15)
